# THAP8 (THAP domain containing 8)

Organism: Homo sapiens
Source: ChEA3 tissue library, colon
Content: genes co-expressed with the factor in samples of this tissue

Co-expressed genes (300):
ZNF728, FOXO6, ZNF449, CTD-2554C21.1, SNX25P1, H3-7, RP11-566K19.5, SYCE2, RP5-892F13.2, MC5R, SEPHS1P6, RP11-130L8.3, THUMPD3P1, CNOT6LP1, FCRLB, RPL6P27, BANF1P3, HOXB4, OR6R2P, AF131216.1, EEF1A1P31, SHMT1P1, CTD-2158P22.1, BLZF2P, AC078899.1,
RP11-270C12.3, NPAS4, KCNA2, GDF10, RP11-51L5.7, RPS10P3, CTD-3105H18.16, CMC4, NF1P9, RP11-1012A1.4, RPL21, KCTD7, RP1-313L4.4, CTC-359D24.3, TEX101, GPX1P2, RP11-231C18.3, PRDM8, MAP3K14, RP11-174O3.3, RPS7P11, FOXD3, GNAQP1, IFT46, NPM1P29,
SUMO4, AC002310.11, LIPT2, C19orf44, PCDHB10, RSL24D1P1, AC069368.3, NIF3L1, CA11, AL049829.1, SOX15, RNASE10, RPS7P1, SLC2A3P4, TUBE1, SSR4P1, CSDC2, LURAP1, BRD7P4, ZNF274, TMEM86A, RP11-446E9.1, FAM120A2P, TSSK3, SETP5,
SNHG33, PROCA1, ZNF155, POP4, GPHRA, STON1-GTF2A1L, TRO, WBP1, SNAP47, MTHFR, DUSP28, CD200R1, SUGT1P1, C8orf58, DCPS, ZNRD2, KCNAB1, CUX2, AC245100.1, CHRNB1, RPL23A, BCL7B, UBAP2, WDFY2, SDHAF3,
RAB4B-EGLN2, CAND2, HSPB7, PEAK3, RP11-61N20.3, COX7C, KCND1, XPA, RP11-15J10.1, CTPS1, EEF1A1P6, GPN3, AC006033.22, DNAAF19, NKX3-2, ADAMTS8, SRL, FHL3, C1orf52, LVRN, RP11-492D6.3, XRCC1, LNP1, EXOSC1, STX8,
FAM27E3, KLHL26, QDPR, SLC2A9, CDKN2C, GTF2IRD2P1, TCEANC, LSM6, IFT56, SEMA6C, STAC, GPR141, NOL3, SMPX, CCAR1, NDUFS7, POGLUT2, SPMIP8, STYXL1, TIMM8A, TAF6L, VXN, NDUFA5P7, RNASEH2B, RP11-93B21.1,
SMIM11B, CTA-415G2.2, SHISA4, KRTAP20-3, CLPB, AB019438.66, AC004866.1, AC005042.1, AC005176.1, AC005176.3, AC006133.3, AC006499.9, AC007274.5, AC007322.5, AC008622.1, AC008641.1, AC009121.1, AC010154.2, AC010518.3, AC011380.1, AC012363.1, AC015818.6, AC016734.1, AC018902.1, AC022210.1,
AC023274.4, AC026449.1, AC055866.1, AC063956.1, AC063956.2, AC069157.1, AC069499.1, AC073130.2, AC097463.2, AC098784.1, AC104581.1, AC105009.1, AC137675.1, AF196972.10, AL049872.1, AL135842.1, AL138751.1, AL158839.1, AL162426.1, AL356135.1, AP000350.8, AP001888.1, BTG4P1, CDY12P, CDY13P,
CDY15P, CDY8P, CH17-184J24.2, CH17-184J24.3, CH17-184J24.4, CH17-184J24.5, CH17-220P3.1, CH17-220P3.2, CH17-220P3.3, CH17-223I5.7, CR759815.1, CR847794.1, CT476828.1, CT476828.10, CT476828.12, CT476828.13, CT476828.14, CT476828.15, CT476828.16, CT476828.17, CT476828.18, CT476828.19, CT476828.2, CT476828.23, CT476828.24,
CT476828.25, CT476828.3, CT476828.4, CT476828.6, CT476828.7, CT476828.8, CT476828.9, CTA-125H2.3, CTD-2057D4.2, CTD-2151L9.2, CTD-2194M22.1, CTD-2526L21.2, CTD-3093M3.1, CYP3A137P, CYP3A54P, DEFB105B, DEFB113, DNAJC19P2, FAM90A22, GNG5P1, GPM6BP1, GPM6BP2, GPM6BP3, GU182338.2, GU182339.6,
GU182343.5, GU182351.11, GU182354.3, GU182358.3, HLA-DQB3, HLA-N, HPRT1P3, HSFY7P, HSFY8P, IGHD1-1, IGHD1-14, IGHD1-20, IGHD1-26, IGHD1-7, IGHD1OR15-1A, IGHD1OR15-1B, IGHD2-21, IGHD2OR15-2A, IGHD2OR15-2B, IGHD3OR15-3A, IGHD3OR15-3B, IGHD4-11, IGHD4-17, IGHD4-23, IGHD4-4,
IGHD4OR15-4A, IGHD4OR15-4B, IGHD5-12, IGHD5-18, IGHD5-24, IGHD5-5, IGHD5OR15-5A, IGHD5OR15-5B, IGHD6-13, IGHD6-19, IGHD6-25, IGHD6-6, IGHD7-27, IGHV1OR16-2, IGHVII-1-1, IGHVII-15-1, IGHVII-46-1, IGHVII-49-1, IGHVII-62-1, IGHVII-67-1, IGHVIII-22-2, IGHVIII-25-1, IGHVIII-26-1, IGHVIII-5-2, IGHVIII-67-2
